Transcription factor: PRMT3 (protein arginine methyltransferase 3)
Species: Homo sapiens
Database: ChEA3 tissue library, ovary
Content: genes co-expressed with the factor in samples of this tissue

Co-expressed genes (300):
CENPQ, SLC25A32, MBLAC2, IPO7, BBS10, RP11-55J15.2, UTP18, DEPDC1, CHAC2, RP11-381E24.4, TTK, RP11-562I5.2, SLC25A46, YRDC, ZWILCH, NUDCD1, ITGA6, BMAL2, WDR75, SLC35G1, KIF18A, RP11-27I1.4, ARMC1, IPO11, TRIP13,
E2F7, POLR3G, ARHGAP11A, RP11-564D11.3, SLC35G2, NDC1, SLC6A15, XPOT, TFAM, CCT4, CCT2, EGFR, FAR1, CDK17, ZNF367, ASPH, AC109631.1, AGPS, CCNA2, L3HYPDH, WDR36, RBL1, PSMG1, NCAPG, GTF2H1,
AC021106.1, ANLN, NKRF, XPO5, HAUS6, PARPBP, RP11-545J16.1, NUP37, UBA5, FBXO5, SMURF2, LIN9, ERCC6L, RP3-468K18.6, BUB1B, PPP1CC, SHCBP1, CDC27, SERBP1, UTP20, PNO1, ETF1, RP11-677M14.6, RACGAP1, ALX1,
RP11-253M7.3, ABCE1, TICAM2, NUF2, KIF4A, B4GALT6, SSR3, POLE2, DIMT1, BTBD1, NAP1L1, GIN1, PDSS1, RECQL, KNSTRN, KIF23, NBN, PDCD2, HMMR, DHX9, IPO5, NEK2, CENPN, ERI2, SLCO1B3,
FRMD6, NLN, NT5E, HSPA8P15, INTS8, MTERF3, PKIA, GART, MOSMO, EIF3E, RAC1P7, BLM, MCMBP, DLGAP5, DNAAF2, RP11-114F3.5, SMIM15, HSPD1, LARP4, KIF11, OTUD6B, CENPI, AFG2B, RFC4, PRKDC,
CTD-2313N18.7, LSM12P1, LRPPRC, RP11-173A8.2, KATNBL1P3, TMEM70, SENP3, CENPH, GTF2H3, IL1A, SRSF1, LYPLA1, RP11-686D22.3, GNPNAT1, TCERG1, OPA1, C1QBP, YES1, NEPNP, GCFC2, CTB-60B18.10, CAPRIN1, MYBL1, CCNB1, CKAP5,
DHFR, ADAMTS6, MCM4, CYCSP6, ATP13A3, RPS13, NPM1, PPP4R1, DDIAS, FANCM, CPSF2, TARS1, ECT2, CEP55, PRPSAP2, RP11-415I12.2, TRIO, CDC6, RNF138, PPP2CA, DNA2, DCUN1D5, GDAP1, IL1RAPL1, NUDT12,
SYNCRIP, WDR43, RBM3, STK26, API5, FUBP3, IARS1, FEZ2, AKAP12, TOP2A, NEIL3, H2AC12, DLG1, BAG2, ODC1, UHRF2, AC090094.1, LRP11, FOXL1, AC098826.5, OR2C3, GTF2H2C_2, PBK, WDHD1, LYARP1,
GJA3, LRRC59, H2AC4, NT5C3B, SCHIP1, MCM10, H2AC14, LA16C-13E4.3, RRAS2, DDX21, RP11-745A24.1, DHX15, POLA1, C9orf40, ATAD2, ZKSCAN8P1, PLK2, MRPL15, SOCS4, DDX1, AC010547.9, CTC-455F18.3, XPO1, YEATS4, BLID,
ANAPC7, CDK1, AC087350.1, UBQLN1, IGF2BP3, BPNT2, NDC80, METTL23, MGAT2, RAD51AP1, TCP1, ASPM, PRIM2, SACS, LYSMD2, FANCB, TP53RK, RPL26, NEMP2, KIF14, RP11-125O5.2, NLE1, MAPKAP1, LARS1, DUT,
WASHC5, OTULIN, TRA2B, TMEM64, RP13-685P2.7, NUDT21, SLF1, NFU1P2, CCNE2, C18orf54, RRM1, MCIDAS, ZNF300, RPRD1A, IGKV1OR-2, BUB3, RFWD3, FASLG, MAP3K7, FADD, EIF3J, RP11-1070A24.1, CTC-493P15.2, BCCIP, CBX3,
ISCA1, NUP205, HSPA4, NUP107, NUCLEOLIN, RP11-177C12.1, CSE1L, CFL2, RPL23, MTFR1, COPB1, RPS7, SPAG5, KPNB1, C5orf34, PHB1P9, RCN1, C1QL3, GCSHP5, BNIP3P4, RP1-179N16.3, H2BC11, MCMDC2, SIGLEC15, RAB23
